# steroid hydroxylase activity

Organism: Sus scrofa
Source: Gene Ontology annotations
Aspect: molecular function
Evidence codes: IBA biological aspect of ancestor; IEA electronic annotation; ISS sequence or structural similarity

Catalysis of the formation of a hydroxyl group on a steroid by incorporation of oxygen from O2.

Genes annotated directly (2):
- CYP21A1 (cytochrome P450 family 21 subfamily A member 1): enables, ISS
- CYP46A1 (cytochrome P450 family 46 subfamily A member 1): enables, IEA

Genes annotated directly: enables, IBA (5):
CYP1B1 CYP1A2 CYP39A1 CYP7B1 CYP2U1

Further genes annotated to more specific terms (15):
A0A8W4FKI0, CH25H, CYP11A1, CYP11B1, CYP11B2, CYP17A1, CYP24A1, CYP27A1, CYP2D6, CYP2R1, CYP3A22, CYP3A227, CYP3A29, CYP7A1, CYP8B1

Identifier: GO:0008395
Synonyms: steroid monooxygenase activity
Parent terms: is a monooxygenase activity
Child terms with annotated genes: cholesterol 25-hydroxylase activity (1); steroid 11-beta-monooxygenase activity (2); steroid 17-alpha-monooxygenase activity (1); steroid 21-monooxygenase activity (1); cholesterol monooxygenase (side-chain-cleaving) activity (1); steroid 7-alpha-hydroxylase activity (3); sterol 12-alpha-hydroxylase activity (1); vitamin D 25-hydroxylase activity (4); cholesterol 26-hydroxylase activity (1); testosterone 6-beta-hydroxylase activity (4); vitamin D 23-hydroxylase activity (1); vitamin D 24-hydroxylase activity (1); estrogen 16-alpha-hydroxylase activity (2); estrogen 2-hydroxylase activity (1)
